# NCI-H596

Organism: Homo sapiens
Source: Harmonizome dataset Klijn et al., Nat. Biotechnol., 2015 Cell Line Gene CNV Profiles
Set type: cell line
Association: gene-cell line associations by copy number variation of gene across cell lines
Measurement: copy number variation by microarray

Human lung adenosquamous carcinoma cell line; derived in 1983 from a tumor mass in the chest wall of a patient with adenosquamous carcinoma of the lung. (BRENDA Tissue and Enzyme Source Ontology, BTO_0002209)

High copy number (520):
LOC729159, GLI3, MTMR12, LOC729915, AQP1, CDH9, RXFP3, MIR4279, PRLR, MTURN, C5orf22, AGXT2, DNAJC21, BRIX1, RAD1, APOOP5, TTC23L, LOC401320, MIR550B1, ZNRF2, MIR550A1, DKFZP586I1420, PLEKHA8, PSMA2, MRPL32,
C7orf25, LINC01176, RAI14, CDH6, SUB1, DROSHA, FKBP14, NOD1, NEUROD6, INHBA, INHBA-AS1, MMUT, GGCT, ADAMTS12, PDZD2, HOXA-AS2, HOXA3, NPR3, LOC100506236, ZFR, MIR579, HOXA2, CPVL, TARS1, SUGCT,
PRR15, MIR1200, CYP2W1, C6orf141, SLC45A2, CENPQ, HECW1-IT1, LOC340113, NFE2L3, BMPER, HNRNPA2B1, CBX3, GOLPH3, LINC02902, MIR3943, MIR580, LMBRD2, SKP2, UGT3A2, HECW1, JAZF1-AS1, IGFBP3, IGFBP1, LOC646719, LOC401317,
GLYATL3, LINC02860, SPEF2, VPS41, LOC100506497, EEPD1, MIR148A, TRIL, MIR339, PKD1L1, FLJ20712, HUS1, SEPTIN7, JAZF1, PALS2, NADK2, COA1, NPSR1, RAMP3, OSBPL3, PKD1L1-AS1, SNX10, HOTAIRM1, ZNF815P, LOC100506725,
HOXA1, SP8, POU6F2, NPY, VWC2, LINC00525, NPSR1-AS1, SNORA9, SNHG15, CCM2, PMS2, RSPH10B, CCZ1, OCM, STK17A, CFAP144P1, SUN3, MIR4657, PURB, CPLANE1, LINC00265, LSM5, DNAH11, RANBP3L, MYO1G,
PDE1C, LOC100506895, RALA, LOC100130673, C7orf57, UPP1, LOC441204, HERPUD2, ZMIZ2, AOAH-IT1, GSDME, IKZF1, PPIA, SNORA5A, SNORA5B, SNORA5C, H2AZ2, NUP155, AVL9, LOC100128364, FASTKD4, ZNF12, ABCB5, PMS2CL, BBS9,
YAE1, NIPBL, RPL23P8, DPY19L1P1, TBX20, LOC646999, SPMIP4, POU6F2-AS1, CREB5, DPY19L2P1, MIR550A2, MIR550B2, ZNRF2P1, AMPH, CYCS, NACAD, DPY19L1, LINC00997, MIR548N, ITPRID1, TWIST1, NPVF, PP13004, COXFA4, FAM220A,
TAX1BP1, LOC401324, KIAA0087, LOC100506289, LOC401357, NT5C3A, RP9, TRG-AS1, MPLKIP, FIGNL1, STARD3NL, ANLN, LOC646762, NXPH1, MATCAP2, LOC100289196, GUSBP10, CHN2, FKBP9, ZNRF2P2, DPY19L2P3, MIR550A3, SPMIP7, CDK13, LOC100130849,
LOC100287294, ZNF479, MIR4283-1, ZNF716, RAPGEF5, RP9P, RSPH10B2, GARS1, EPDR1, KBTBD2, DKFZp434L192, ZPBP, LOC100653233, LOC650226, FERD3L, NME8, GPR141, SFRP4, ABCA13, CCZ1B, SKAP2, COL28A1, AGMO, LOC541472, IL6,
LOC100505938, CDCA7L, PSPH, SNORA15, SUMF2, PHKG1, STEAP1B, CCT6A, NIPSNAP2, CHCHD2, POM121L12, HDAC9, NUPR2, LOC340107, PHF14, CDC14C, HIBADH, ICA1, TARP, MRPS17, LOC100134368, LOC100506178, ZNF713, LOC100131257, C1GALT1,
DECR2, AXIN1, ETV1, IGF2BP3, NME4, RAB11FIP3, MIR5587, LINC00235, SP4, ELMO1, PGAP6, CAPN15, PDIA2, ARHGDIG, KLHL7, NUP42, GPNMB, MALSU1, ITGB8, MIR1302-6, MIR3683, KLHL7-DT, LINC02899, MACC1, SEPTIN14,
MRPL28, MACC1-AS1, CRPPA, ANKMY2, PER3P1, LSP1P3, MIR1183, CDH10, FKBP9P1, LOC100505921, PRPS1L1, PIGQ, CDH18, NHLRC4, DGKB, LOC100130746, PRR35, MIR3176, RPS2P32, TRA2A, SNORD93, SLC1A3, LOC100506098, AOAH, CRPPA-AS1,
TSPAN13, AHR, SCIN, HPVC1, TOMM7, BZW2, TRGC1, HYCC1, MEOX2, SOSTDC1, MIOS, AGR2, THSD7A, SNX13, LRRC72, LINC01446, FAM221A, VWDE, UMAD1, ARL4A, EGFR-AS1, DDC, MAFF, RPA3, EGFR,
CLK2P1, CCDC126, PLA2G6, GLCCI1, POLR1F, MIR3146, SEC61G, MYO10, TMEM196, AGR3, TMEM106B, STK31, VSTM2A-OT1, VSTM2A, COBL, C6, LOC100506526, LINC03122, RETREG1, BASP1-AS1, PLCXD3, PTGER4, GHR, TTC33, RIMOC1,
OXCT1, AMACR, FBXO4, LOC100130744, PRKAA1, C1QTNF3-AMACR, SNORD72, RPL37, LOC100506548, OTULINL, OTULIN, ANKH, ZNF622, MIR4637, LOC100128508, BASP1, CARD6, C1QTNF3, SDK1, LOC401177, SNHG18, SNORD123, SELENOP, CCDC152, MROH2B,
C7, CAPSL, MIR4458HG, MIR4458, UGT3A1, MARCHF11, LOC401176, WDR70, LOC100506406, IL7R, TAS2R1, CLDN5, MIR887, OSMR, EPHA6, FBXL7, HCN1, CDH12, LOC100506217, RICTOR, LINC00895, GUSBP1, CXADR, PRDM9, PMCHL1,
FGF10, RHAG, CHLSN, MRPS30, LOC100506674, ARVCF, LOC729506, FAM90A27P, VN1R2, VN1R4, BIRC8, MIR548AB, ZNF677, MIR185, SENP7, PURPL, RNF216, LINC01549, MIR643, MIR4761, LINC00879, ZNF480, TBX1, ZNF702P, ZNF528,
ZNF610, ZNF534, ZNF880, LRRC74B, P2RX6P, SEPTIN5, SEPT5-GP1BB, GP1BB, ZNF808, CBLB, ARB2BP, LRRC74BNL, PCNP, TRMT10C, P2RX6, SLC7A4, THAP7-AS1, THAP7, ZNF845, LZTR1, MIR649, ARL6, CRYBG3, ZNF578, LOC100287852,
GABRR3, OR5K4, ERVV-1, CRKL, ALCAM, AIFM3, CIP2A, RIOX2, MLLT10P1, ZNF701, OR5K3, SNAP29, ZNF888, OR5H2, ZNF320, ZNF816, FRG1BP, ZNF28, ZNF816-ZNF321P, LOC100134091, ZNF321P, PROS1, OR5AC2, DCBLD2, OR5H6,
ZBTB11, WIPF3, ZNF83, ZNF611, LOC100507277, ST3GAL6, STXBP5L, OR5H1, ASTE1, ZNF600, LINC00973, LINC01194, OR5H14, ZNF137P, ZBTB11-AS1, RPL24, OR5K1, OR5K2, MIR5682, RNU6-26P, ST3GAL6-AS1, OR5H15, GPR15, ZNF550, PDCL3P4,
CEP97, GTF2E1, ZNF549, CLDND1, RABL3, CPOX, HGD, ZIK1, ZNF416, NXPE3, ZNF772, ZNF419, ZNF773, ZNF468, NDUFB4, CAMK2B, LOC100506731, LOC100506718, NFKBIZ, DZIP3

Low copy number (1037):
PSG1, PSG6, PSG7, WFIKKN2, ACSF2, LRRC59, EME1, ANKRD40, CHAD, ABCC3, HOXB-AS3, HOXB6, HOXB7, DLX3, DLX4, HOXB8, MRPL27, RAB5B, EPN3, SPATA20, CACNA1G-AS1, CACNA1G, SGCA, H1-9P, COL1A1,
RSAD1, DGKA, PPP1R9B, SAMD14, MYCBPAP, PMEL, CDK2, NFE2L1, NCKAP1L, SP2, LOC100506325, LRP1, MIR10A, HOXB4, HOXB5, HOXB3, PNPO, INHBE, MIR1228, NXPH4, MIR196A1, PDE1B, PRR15L, PDK2, COPZ2,
SHMT2, GLYCAM1, STAT6, NAB2, HOXB9, LUC7L3, ZC3H10, RPL41, PA2G4, SMARCC2, MYL6, CYP27B1, METTL1, PPP1R1A, CDK5RAP3, IKZF4, RPS26, ERBB3, ESYT1, MYL6B, SMAD7, COXFA4L2, STAC3, TSPAN31, MARCHF9,
CDK4, PSG11, SUOX, PAN2, CNPY2, STAT2, IL23A, MIR152, TOB1-AS1, TOB1, SLC14A2, EEF1AKMT3, CTDSP2, PHB1, APOF, SP6, LOC100288866, NGFR, TAC4, FLJ45513, OS9, LACRT, SCRN2, LRRC46, MIR26A2,
PP12719, TMEM92, MRPL10, OSBPL7, XYLT2, B4GALNT1, ITGA5, ZNF385A, GPR84, AVIL, TSFM, CTIF, LIPG, AGAP2, AGAP2-AS1, DCD, CALCOCO1, ARK2C, TIMELESS, GLI1, ARHGAP9, ITGA7, TMT1B, ITGA3, LOC284080,
TSHZ1, COPZ1, NOG, BLOC1S1, BLOC1S1-RDH5, CD63, RDH5, NXPH3, ANKRD40CL, SLC39A5, ANKRD52, COQ10A, CS, NABP2, RNF41, DCTN2, KIF5A, MIR148B, MBD6, GDF11, SLC26A10P, RARG, C17orf67, TTLL6, HOXB13,
MIR3185, PHOSPHO1, ESPL1, SP7, AAAS, MYG1, PFDN5, SLC61A1, PRAC2, MSI2, KAT7, LOC440446, GNGT2, TAC3, MYO1A, NEMP1, SPRYD3, TNS2, ITGB7, ABI3, IGFBP6, KRT1, CBX1, SOAT2, R3HDM2,
MARS1, ZNF740, PIP4K2C, ARHGEF25, DTX3, ATG101, CSAD, SNX11, ARL2BPP2, KRT3, KRT76, HOXB1, DDIT3, MIR616, HOXB2, LINC-ROR, NR4A1, BOD1L2, LOC283332, FAIM2, PRAC1, INHBC, PYM1, AKAP1, SLC35B1,
FAM117A, MIR3198-2, FLJ12825, OR10P1, GTSF1, LINC02381, ATP5MC1, CALCOCO2, MIR1203, LOXHD1, UBE2Z, HOXC9, MIR196A2, HOXC10, ANKRD33, ACVRL1, TBKBP1, TBX21, HOXC11, HOTAIR, KRT2, CBX5, HOXC12, LOC283335, LOC100240735,
LOC100240734, ACVR1B, HOXC4, ZBTB39, KRT18, RDH16, ACKR5, HBCBP, HOXC8, MIR615, HOXC5, HOXC6, SPOP, HOXC13-AS, TAMALIN, KRT4, HOXC13, ST8SIA5, OACYLP, SPATA32, MAP3K14-AS1, MAP3K14, EIF4B, ADCY6, SARNP,
LOC100506125, FIGNL2, SNF8, LOC100509764, KRT83, KRT86, SMUG1, GIP, KRT75, KRT80, KRT81, KRT82, HNRNPA1, MIR4701, KRT85, KRT84, ALPK2, STAB2, NFE2, FMNL1, LRRC37A4P, KRT72, CTDP1, LOC100134173, FLJ40194,
KRT5, WNT3, WNT9B, MIR4315-1, LOC644172, LPO, KRT74, KRT73, LINC02874, LINC00592, EPX, MKS1, KRT71, KRT7, KRT19, TMEM106C, KRT15, KRT79, SDR9C7, DNAJC14, TMEM198B, MMP19, IGANRP, WSCD2, CHST11,
KRT78, CMKLR1, IGF2BP1, ACBD4, B4GALNT2, ORMDL2, MPO, KRT8, COL2A1, ATP5MC2, STH, GOSR2, AQP6, AQP5, AQP2, ARF2P, LINC02210, MYO5B, MIP, KRT6B, SKAP1, LINC00974, ZBTB7C, KRT77, MIR3591,
MIR122, VDR, HEXIM1, HEXIM2, KRT6A, KRT6C, MYL4, CACNB3, CA10, KRT16, ITGB3, KRT9, CRHR1, KRT14, WNT1, MAPK4, GALNT6, MAPT, UBTF, DDN, PRKAG1, KRT13, TSPOAP1, PLCD3, DCAKD,
SMARCD1, PLEKHM1, MIR142, MIR4736, KRT17, ATXN7L3, ASIC1, NMT1, TMUB2, ATP5MF, WNT10B, ASB16-AS1, GPD1, SPRYD4, DIPK1C, ZNF789, RND1, LOC100506844, ATP23, ATP5MF-PTCD1, ITGA2B, ZKSCAN5, ZNF394, RACGAP1, GLS2,
DDX23, PTCD1, MIR5089, MIR4472-2, ZNF516, FAM171A2, CUX2, ABTB3, MAP3K12, AMHR2, PCBP2, PRR13, ARF3, SP1, MIR4743, LOC100652999, ARHGAP27, TARBP2, NPFF, FKBP11, DRC2, SPAG9, KRT42P, DYNLL2, SLC25A39,
GRN, RUNDC3A, LINC00173, ASB16, SUPT4H1, TSPOAP1-AS1, SETBP1, UTP18, NFATC1, RPRML, KSR2, KRT36, C1QL1, CELA1, SLC4A1, SRRM4, ZNF652, LHX5, RBM19, THRA, KMT2D, ZNF532, MIR4319, NME2, ATF7,
BUD31, SLC14A1, HROB, SPMIP11, LOC100127909, CPSF4, NME1-NME2, NME1, KRT35, SNORD58A, SNORD58B, UBE3B, NEDD4L, ISCU, SART3, CUEDC1, MVK, KCTD10, MIR4527, TMEM119, OR4D2, SLC4A8, DTX1, OAS2, MIR3922,
MSI1, TNFRSF11A, RASAL1, MEOX1, NUAK1, OAS3, PLA2G1B, SIRT4, OR4D1, MSX2P1, ATN1, ENO2, ATP6V1F, SEPTIN4, PXN, LOC100288778, FAM138D, RNU4-2, MED24, FLNC, CNDP2, LOC100130705, RNU4-1, MAP1LC3B2, FICD,
ARHGAP23, KCP, MRPS23, RPL17, SELPLG, SDSL, RPH3A, SOST, PPM1H, HDAC5, BCL2, PDAP1, SCN8A, CFAP97D1, DUSP3, NR1D1, MTMR4, KRT32, MBTD1, AACS, MAPT-AS1, SPPL2C, MMAB, CXXC1, HLF,
ZBTB7C-AS2, MIR4320, KIF18B, LINC01234, MBD1, SIGLEC15, MPP3, COX14, BCDIN3D-AS1, BCDIN3D, RNF126P1, RHEBL1, LMBR1L, DHH, NCKAP5L, GCN1, OAS1, CCDC60, PXN-AS1, RPLP0, TEX14, PCGF2, MIR4498, KPNB1, BIN2,
COX6A1, EPG5, CISD3, G6PC3, LOC339298, LSM12, ETV4, RNU7-1, MAPT-IT1, PSTPIP2, TMEM101, NAGS, PYY, PPY, FAM215A, ARK2N, SRCIN1, RPL19, RAB35, CACNB1, TESC, CCDC136, ZCCHC2, RPL17-C18orf32, CPA5,
CSF3, LOC100287808, MORN3, MLLT6, MBP, CPA1, C1QL4, FMNL3, TMBIM6, ATP5F1A, HAUS1, FAM186B, PRPF40B, MCRS1, ZBED8L, MIR93, MIR106B, MCM7, MIR25, TAF6, AP4M1, GFAP, DNAAF19, CNPY4, ST8SIA3,
DDX54, GSDMA, CFAP73, ZNF655, MLEC, MIR129-1, SSH1, TPCN1, IQSEC3, MIR619, PSMD3, RITA1, DRC10, MPP2, HSPB8, RAX, ARL5C, APPL2, SOCS7, RBMS2, BAZ2A, CD300LG, MLXIP, NOS1, GATC,
TRIAP1, MIR4726, UNC119B, C12orf57, LRRC23, SDS, SLC8B1, LOC100505620, SRSF9, ONECUT2, LINC00910, CCBE1, ARL4D, TMEM100, CABP1, PRPH, CCR7, TROAP, SNORD58C, MIR1539, SMAGP, ATP5F1B, COPS6, DAZAP2, PODXL,
MIR4744, MMD, RNF43, PPP1R1B, GPR179, ORAI1, TMEM132B, C18orf32, SKOR2, EFTUD2, C12orf75, FBXW8, IL31, PGAP3, SENP1, HDHD2, SNORD59B, SNORD59A, LRRC3C, CERS5, HIGD1B, GRP, PCTP, MIR4700, STAC2,
TESPA1, IER3IP1, POU6F1, MUC12, TCAP, PNMT, STARD3, TBX3, PTGES3, NACA, PRIM1, DNAJC22, MIR4734, LRRC43, LINC00934, CFAP251, FAM222A, GALR1, MIR1302-1, LOC100506691, DYNLL1, NRAV, BCL7A, OR10AD1, CNDP1,
RNFT2, SCARB1, KATNAL2, GHDC, HCRT, PLBD2, NKIRAS2, ZNF385C, LOC100507656, ARPC1B, TUBA1B, AKR1B1, SERPINB12, PSMB3, SPRING1, CCDC184, MYH16, KDM2B, ACAA2, ERBB2, MUC3A, DHX8, MUC3B, AOC2, AOC3,
AOC4P, GSDMB, ORMDL3, PSME3, TNS4, FAM131B, KCNH3, MIR4304, MIR2117, NEUROD2, IGFBP4, LOC100507091, COQ5, CPLX4, FAM222A-AS1, CWC25, HSD17B6, GPC2, GAL3ST4, PITPNM2, PIP4K2B, MIR4658, SYT4, MIR4727, TUBA1C,
PFKM, MSL1, OR6C4, SCPEP1, ZYX, SMIM21, DAO, MTVR2, DGKE, MIR3614, TRIM25, NEUROD4, DNAH10, ARPC1A, NCOR2, ELOA3BP, ELOA3DP, ELOA3P, PIAS2, LEP, PRSS1, ELOA2, TRAPPC14, MRPL45P2, OR2AP1,
LOC574538, PLXNC1, PHETA1, KCNH4, KPNA7, RAB5C, HSPB9, KAT2A, DHX58, PTGR3, CKAP4, EPOP, BEST3, SETD1B, ZNF664-FAM101A, ZNF664, ASB8, TMEM120B, NPEPPS, PTPN6, SLC6A12, LINC01089, RHOF, SPMAP1, FBXO15, PLXDC1,
TRPV4, SCARNA17, LINC00671, RIT2, EFCAB13, STAG3, SNORA21, RPL23, MYO1H, RNF10, POP5, CYB5A, MBLAC1, C1RL-AS1, C1RL, C1R, LOC100507507, HSF5, MIR593, RBP5, CD4, RNF152, LAMTOR4, CASTOR3P, PMS2P1,
SPDYE3, PVRIG, FAM180A, RFLNA, COIL, TIMM21, AGAP3, MALT1, MIR4497, CASC3, SLC13A4, TCHP, GLTP, STXBP4, FECH, MGC27345, MUC17, SERPINB13, COX11, UBC, MIR5188, HPD, KIAA1549, STRA8, CFAP53,
ATP8B1, WDR91, LINC00908, ACACB, CLEC2L, HRK, CLSTN3, CCDC92, FLJ40288, SMAD2, MIR4496, CNTD1, COA3, LHX1, C1S, WNK4, CDK5, BECN1, SLC4A2, KCNG2, VEZF1, PAX2, KEL, SH2B3, TBXAS1,
IRF5, PRKAB1, DYM, TMEM233, MRPL45, FASTK, SERPINB3, SERPINB4, TRPV5, ANKFN1, SOFU1, RAPGEFL1, SERPINB5, PLXNA4, NARS1, LRRC4, TRPV6, ZNF236, CPA4, LOC100505474, MUCL1, GBX1, LOC100506551, CSRNP2, LETMD1,
LOC100131655, PARD6G, CIT, FOXN4, LOC100505782, KRT37, TMEM132E-DT, SLC66A2, SERPINB11, ACADS, LOC100506860, GAPDH, DGAT2L7P, LASP1, FLJ44313, IFFO1, NOP2, KRT31, PLOD3, SEC11C, NAT16, ATP9B, LOC100127974, SCARNA11, CHD4,
TMEM225B, ZSCAN25, TBC1D30, KRT38, SLC6A13, MOGAT3, PIPOX, MYO18A, VPS25, CYREN, PHGDH, MIR1178, HMGCS2, LOC100505549, ZNF3, ADCK2, PTMS, LAG3, LOC100505853, PHB2, TMUB1, LOC400661, TMEM132E, ASIC3, RAMP2-AS1,
RAMP2, PSMD9, DENND2A, GTF2IRD2P1, VSIG10, RASSF3, LINC02389, STAG3L3, LOC100093631, TRIM74, NCF1B, NSUN5P2, MIR548Z, MIR548C, P2RX7, TECPR1, PRKAG2-AS1, STAT5B, POM121, KANSL1, MIR4728, GARIN1B, ASB10, USP30-AS1, USP30,
DRC11L, HSBP1L1, OCM2, NSF, FBXO21, GNB3, EPHB6, SCARNA12, P3H3, MIR200C, MIR141, NSUN5, ELK3, SNORA37, B4GALNT3, SRSF1, ALKBH2, UNG, LMAN1, RBFA, LOC100130938, GPR162, HIPK2, PHLPP1, TXNL4A,
SEZ6, BICDL1, RBM28, TRIM50, KDSR, FKBP6, DHRS13, LOC100294341, PHF12, TOM1L1, LRRC37A2, ARL17A, TUBA1A, CDCA3, USP5, ARL6IP4, OGFOD2, ABCB8, CDH20, POLE, LOC100130169, ZNHIT1, CLDN15, HNF1A, SLC11A2,
TSPAN9, FIS1, SPDYE7P, TMEM130, KIF2B, LINC01000, MLXIPL, GARIN1A, CAMKK2, NCAPD2, CORO1C, SPACA3, GAST, CALU, NSFP1, ARL17B, LRRC37A, BRI3, LOC407835, MIR3609, LOC100131347, DNAJC7, LOC645321, BRI3BP, TRRAP,
HIGD1C, LMTK2, TSPAN33, STAT5A, EZH1, SKA1, PDPR, KLRG2, EPHA1, LOC400654, EMG1
